Disease: Seckel syndrome
Species: Homo sapiens
Database: DisGeNET, curated associations
UMLS: C0265202
Class: Disease or Syndrome

Associated genes (22):
- ATR (ATR checkpoint kinase): score 0.80; GENOMICS_ENGLAND, ORPHANET; 1 papers
- CPAP (centrosome assembly and centriole elongation protein): score 0.71; GENOMICS_ENGLAND, ORPHANET; 1 papers
- PCNT (pericentrin): score 0.55; GENOMICS_ENGLAND, ORPHANET; 1 papers
- CENPE (centromere protein E): score 0.51; GENOMICS_ENGLAND, ORPHANET; 1 papers
- TRAIP (TRAF interacting protein): score 0.51; GENOMICS_ENGLAND, ORPHANET; 1 papers
- PLK4 (polo like kinase 4): score 0.51; GENOMICS_ENGLAND, ORPHANET; 2 papers
- ATRIP (ATR interacting protein): score 0.51; GENOMICS_ENGLAND, ORPHANET; 1 papers
- CEP152 (centrosomal protein 152): score 0.41; ORPHANET; 1 papers
- DNA2 (DNA replication helicase/nuclease 2): score 0.32; GENOMICS_ENGLAND; 0 papers
- LIG4 (DNA ligase 4): score 0.32; GENOMICS_ENGLAND; 1 papers
- ORC1 (origin recognition complex subunit 1): score 0.31; GENOMICS_ENGLAND; 1 papers
- RBBP8 (RB binding protein 8, endonuclease): score 0.31; ORPHANET; 1 papers
- WDR4 (WDR4 tRNA N7-guanosine methyltransferase non-catalytic subunit): score 0.31; GENOMICS_ENGLAND; 1 papers
- CDC6 (cell division cycle 6): score 0.30; GENOMICS_ENGLAND; 1 papers
- CENPF (centromere protein F): score 0.30; GENOMICS_ENGLAND; 1 papers
- DNMT3A (DNA methyltransferase 3 alpha): score 0.30; GENOMICS_ENGLAND; 1 papers
- IGF1 (insulin like growth factor 1): score 0.30; GENOMICS_ENGLAND; 1 papers
- ORC4 (origin recognition complex subunit 4): score 0.30; GENOMICS_ENGLAND; 1 papers
- XRCC4 (X-ray repair cross complementing 4): score 0.30; GENOMICS_ENGLAND; 1 papers
- ORC6 (origin recognition complex subunit 6): score 0.30; GENOMICS_ENGLAND; 1 papers
- GMNN (geminin DNA replication inhibitor): score 0.30; GENOMICS_ENGLAND; 1 papers
- CDT1 (chromatin licensing and DNA replication factor 1): score 0.30; GENOMICS_ENGLAND; 1 papers
